Organism: Homo sapiens
Source: miEAA, miRBase Seed family mature

microRNAs (1):
- hsa-miR-1911-3p

microRNA set: ACCAGGC
